# F5

Organism: Homo sapiens
Source: Harmonizome dataset CCLE Cell Line Gene Expression Profiles
Set type: cell line
Association: gene-cell line associations by differential expression of gene across cell lines
Measurement: gene expression by microarray

Human malignant meningioma cell line. (BRENDA Tissue and Enzyme Source Ontology, BTO_0004530)

High expression (555):
HHIP, MMP10, PENK, CCDC178, DIRAS3, ADGRB1, SSBP4, HTR5A, DRC5, MYL10, LIPF, NRXN1, FOXD2, PTGER1, RRS1, PLPP7, PLK5, USP12, CCDC8, TARBP1, TBX2, TUB, CCDC102B, ANXA2P2, GPT,
CCL7, CRH, NYAP1, RASL10A, RERGL, CSN1S1, DESI2, MIR1-1HG, FCHO1, LMAN1L, RIN1, FGF17, LRRC3, PRR35, CHRD, ZNF865, SLC34A3, MAP3K7, EOMES, FAM185A, KCNG3, SLC35E2A, CREM, FIBIN, ADCY8,
ABCA8, GALR3, BBS9, KREMEN2, IQCF1, SPATA3, CACNA1I, ARMC9, SFXN5, CCL13, HOXC8, GPR173, TEX22, LGI2, C20orf181, AVPR1B, KLK14, PRAMEF12, CHRDL2, EDN3, MYF5, ADAMTS20, ANO3, PI15, CACNG8,
KCNH3, NPBWR1, LRRC43, H2AC4, MC3R, RSU1, ADSS2, LMTK1, KCNQ2, PRM2, WFIKKN1, CHERP, FBP2, GNPNAT1, ZCCHC13, ELMOD1, CIMAP1D, NLGN2, EPN2, DKKL1, ZFP64, VWA1, TAF1C, CEND1, GPHA2,
SLC30A8, CSH2, LOC339807, HCN1, SDS, HDGFL2, MIP, POM121L9P, ZNF843, IGHV4-31, SUSD2, ALDH8A1, ABCB8, RPL3, SLC5A3, KCNT2, CUBN, VIP, WNT8A, ERCC1, ADM2, ATAD3B, DNM1P46, NEFM, UNC13A,
SLC45A1, MYOC, ASPNAT, NEURL4, DYNLL1, MPV17L, ZBTB7C-AS2, GPR162, TLE2, TBC1D21, TSPYL2, CRYGC, DNM3, L3MBTL3, RPL27A, SRRM3, ADAMTS3, SLC13A4, EVX1, ZSCAN4, GPR20, OXER1, CDK19, SNU13, N4BP2,
HTN3, NOS1, SFTPC, DNAAF8, DTX2P1-UPK3BP1-PMS2P11, LURAP1, PRSS36, TSSK3, MRPS30, HSD17B1, NUFIP1, SLC5A8, CNIH2, APC2, RPL30, MGP, PRX, CLBA1, ZNF444, AWAT1, IFNGR2, LOC284600, WDR6, DLK1, ADAMTS13,
FRYL, BAHD1, GP9, HAPLN2, WIF1, C6orf118, PIANP, SIGLEC9, MSRB3, SKI, HMGA2, CCDC184, GPR78, LEMD3, ASXL3, PCDHA10, STK40, MEOX2, HCRTR2, TNFSF9, DIO3, EDNRA, FSCN2, FGF6, PSD,
CRACDL, PLEKHG5, ZNRF4, GLDC, HTN1, C19orf25, RPL13A, ALX4, LOC643923, MAP3K12, TMX3, OR8D1, TMEM190, MEG3, PTPRS, TBXA2R, SPTBN4, PTGIR, DNM3OS, PRND, CLIC6, CPA1, NTMT1, NTN3, C2CD4C,
CPNE7, ITPA, NXNL1, ZNF469, KCNG2, TSSK6, SYT14, ZC3H7B, ERRFI1, CTSL, NDOR1, CDK20, ZNF579, NFATC4, GRWD1, PLEKHA4, GALR1, CARMIL3, IGFALS, ACIN1, GRIA4, NR2F1, GCG, UBFD1, CIITA,
KCNK4, MEST, KIF25, MYCT1, MIR100HG, TTC41P, GAS2L2, ARHGAP17, SPRY1, MORN1, CHRNB2, PRDM12, HDAC10, PFKFB1, B9D2, HAPLN3, MRPS6, PGLYRP1, GIPC3, CDC42BPG, SUPT5H, KRT85, SCNN1G, PLAA, KLHL14,
TFAM, FRMD8, SPAG7, ART5, ADAD2, NLGN3, PLXDC1, IDO2, RBM19, HTR2B, KHDC1L, COL5A2, UBTD1, ZBTB12, CCNP, CX3CL1, IRGC, ZNF414, POMT2, RHOT2, ZAN, CPNE6, MTAP, SLC22A7, ARR3,
ZNF408, ABL1, MCHR1, MMP9, RPL13, SLC4A9, FERD3L, DNAAF6, ARVCF, PITX3, CA11, FAM99B, CWH43, MXD4, LAMC3, PAQR7, CCDC33, CACNG7, FGF11, SH2D5, MMRN2, THBS3, SLC22A31, ADAMTS18, AP1S3,
BRK1, IGFBP6, HYMAI, INSL3, HNRNPA3, ACTL9, NIPSNAP1, TPSAB1, TMED8, LAMA2, EXOC3L1, GRM4, EIF3A, CACNA1A, NAT14, LMNTD2, IGLV3-10, MLNR, CD70, KAZALD1, TSNARE1, DENND5A, SLN, ZBTB40, GZMM,
ZNF771, REG1B, PLD2, LHX9, CALY, EFR3A, GRM2, PNCK, RBM3, RAX, GSN, TEX44, ITIH1, TANGO6, KRT78, NISCH, ISLR2, MAP1LC3C, CCDC40, SPRN, MAPK15, IGDCC4, TPT1, ZDHHC1, RSPH9,
MLIP, SLC35F4, SHBG, MYH15, TMEM231, CFAP298, PRR30, ZCCHC12, PRICKLE1, MESP2, TIPE1, GLI1, KCNK16, AGFG2, PTDSS2, CDC37, TMEM132E, SYT5, OR2F2, HOXD9, AP3D1, LOC283335, PRAC1, SCGB2A2, SLC6A11,
RIDA, RBPMS2, HEPACAM, LRRC17, C2CD4B, XPC, TMEM277P, TMEM239, ASB2, SORCS3, GPR45, GNB3, PSKH1, KIAA1614, SLC28A1, SNAPC4, TRARG1, COL11A2, IPO7, PLCH2, FASN, SERPINB6, FLYWCH2, MCAT, HAPSTR1,
C11orf87, KCND1, FRMD4A, RBP3, ESPNL, GARNL3, SEMA6C, ASZ1, ITGA10, TNRC6A, LINC02875, GJD3, FJX1, MRGPRG-AS1, MMP3, NHLRC4, POLR3A, IGHV3-9, LOC441666, LINC00523, LMX1B, UBE2G2, NACC1, CIROZ, OST4,
CRTC1, ACTRT2, MDGA1, DMRT1, MYL3, KRT3, TMEM151A, NLE1, SCAP, TMEM105, RASSF8, RTL5, SCO1, LLGL1, PSMB5, ERH, LOC100128653, ZSCAN10, PKD2L1, RSPO2, WTIP, LOC643733, CD40LG, UTF1, FAM193A,
ADAM11, GPSM1, SCG2, PLCB3, PRRX1, MYO9B, FGFR1, AGRP, APOA4, FAM151A, TRIM46, GTPBP6, PES1, MIRLET7BHG, MC1R, PDZRN4, BCL7C, FZD8, ZNF696, LKAAEAR1, LOC100130987, POGLUT2, SYT15, APLNR, KCTD17,
SH2B1, ASMTL-AS1, ZFTRAF1, CLCF1, BPIFA3, CERS1, ALPK3, MPPED1, KCNA6, DIRAS1, ZNF830, STMN4, MMP12, ATP8B1, COTL1, PTCRA, GEM, SIGLEC16, TMPRSS6, LOC100506504, PRRX2, PMPCA, ICAM5, DNAJC17, PHETA1,
CHIT1, TPSG1, TPTE2P6, FTCD, MRPL39, MARCHF4, MPIG6B, PHLDB1, DSCR10, CARD19, D2HGDH, SALL4, HOXC6, SNRNP40, SLC6A18, SIGLEC8, PBX2, AAMP, PLPPR3, TSPAN9, RTEL1, AMD1, UROS, E4F1, MICOS13,
MAP3K10, PAGE5, ABHD16B, RBBP8NL, NTSR1

Low expression (297):
THUMPD3, ZNF674, RXFP1, IRF2BP1, RNF133, EFHC2, FBXL14, CD46, FMN1, ACTMAP, CYB5R4, ZNRF2, PTH2R, LACC1, SLIT2-IT1, SLC3A1, STK17B, SNAP29, ICMT-DT, MAP3K2, S100A12, BROX, HECTD3, GKN1, OR8G2P,
ADIPOR1, RALGAPA2, LOC100506236, EPPIN, SHKBP1, LOC339568, ZNF547, LOC100505716, SELENOK, RP1L1, STAG3, LOC647323, LNPK, JMJD8, LINC00520, TIPARP, MYD88, LOC401068, SLC35A5, AMPD1, ALG12, MRPL48, SLC10A2, IKZF2, COASY,
ALDH6A1, OS9, ANAPC2, NFIL3, GPR19, SKAP1, TIPARP-AS1, KBTBD2, ENTREP1, NAV2-AS4, ATP6V1B2, SERPINI2, LOC100505609, IMPG2, VAC14, LOC100505710, PPM1K, SNX11, GUSBP11, LOC1720, DEPDC4, BRINP2, PRSS3, NAPA, GLYATL2,
SDHC, LOC388942, LOC100506731, CRISP2, DKFZP586I1420, ARHGEF26, NCSTN, ZNF230, PATE1, LOC113230, LOC100505851, LOC441179, MAB21L3, LAX1, MIF, ENPP6, SLC35A3, BPNT1, ABHD12, ANKRD49, SMARCB1, LRRC55, RBL2, PMCHL1, ADH1A,
SLC4A1AP, R3HCC1L, ALG10, SLC2A1, MTM1, PPP3CA, MBNL3, STARD6, ZNF687, KRABD1-AS1, LRP1B, LOC100505776, DYNLT5, HYAL6P, GALNT13, KRT71, PMF1, ZDHHC11, LOC100507353, AOX1, KRTAP9-3, VENTXP1, KCNN2, DAP, FUT4,
CSRP1, WDR72, NRIP1, DGCR11, SP140, TRAV13-2, RAP1A, BANF1, ERC2, PEX5L, RAD17, IRAK4, ATP2B1, MORC1, GALNT7, ZNF804B, DDX59, MAPDA, PRICKLE3, FAM221A, GPATCH1, NR1D2, CKAP2L, CYP3A5, MCPH1,
AFTPH, ADGRG4, DENND11, PLEKHF2, STAMBP, GUSB, GPATCH11, AGT, PIH1D2, ST7-AS2, TMPRSS11B, DNAJC3-DT, IGSF5, MAP10, VPS50, FAM162B, PATL2, QNG1, KRT25, LHFPL5, TANGO2, ASIC3, BMPR1B, ANKRD7, MFAP3,
ADAM10, PCDHB1, TRMT61B, DUSP10, ZNF620, LRRCC1, GABRP, PIGA, EPM2A, VCF1, MMP27, ARL15, LOC100506122, REM2, DDX42, AHI1-DT, CDC14C, PMAIP1, INSIG2, WDR64, GAB3, YOD1, ENTPD4, LOC729506, TMEM108,
ERICH6, FZD6, CYP2C9, CCR7, NME8, RNASEL, HPS3, SLAMF6, PKM, RBL1, SPICE1, POT1, SLC25A40, POC1B, ANKRD13C-DT, GOLGA2P5, OXR1, TRMT2B, ZC3H13, PCGEM1, CTAGE1, RICTOR, ZNF652, ATG3, IGSF11,
OR1C1, KRT6B, HECA, STX5, ATP8B4, PAH, GARIN1B, NEUROD6, LOC100505797, ANP32D, PDLIM5, SF3B4, FSCN3, PRDM14, CEACAM6, C8orf34, PIAS1, FICD, FLG2, POU4F1, TMEM164, VPS45, GABARAPL3, SSMEM1, LOC100505658,
SRFBP1, CENPQ, MACIR, ADAM5, MPC1, SUSD1, SARAF, REEP4, VPS52, SCIN, TMEM79, ATP6V1A, LEKR1, DYNLT3, TMEM38B, ZSCAN12P1, MC4R, LEPROTL1, SLC9B1, STEAP2, MARCHF1, RCAN2, SCGB3A2, SLCO1C1, LOC401463,
C1orf162, LEPR, PCARE, NPY5R, PPP6C, GRM8, NXT2, FAABTP, RAD23A, CEACAM3, LGR5, NPAS3, FLG, RASGEF1B, TMEM243, GIMAP4, FGD4, OR5P2, MYLIP, SNAPC5, PPP1R3D, AMDHD1
